Organism: Homo sapiens
Source: GeneSigDB
Tissue: Colon
Study organism: Human
Platform: Custom cDNA Array
Source paper: PMID 18281531, Table31

Genes (6):
- TLE3 (TLE family member 3, transcriptional corepressor)
- DVL2 (dishevelled segment polarity protein 2)
- KREMEN2 (kringle containing transmembrane protein 2)
- CSNK1D (casein kinase 1 delta)
- PPP2R1B (protein phosphatase 2 scaffold subunit Abeta)
- FBXW4 (F-box and WD repeat domain containing 4)

Signature: Colon_Ortega08_12genes
Table 3. Significant Wnt expression differences between MSS/MSI-L and MSI-H colorectal tumors  after validation by qRT-PCR
